GO term: regulation of potassium ion export across plasma membrane
Species: Homo sapiens
Database: Gene Ontology annotations
Description: Any process that modulates the frequency, rate or extent of potassium ion export across the plasma membrane.
Identifier: GO:1903764
Parent terms: is a regulation of potassium ion transmembrane transport
Regulates: regulates potassium ion export across plasma membrane
Child terms with annotated genes: negative regulation of potassium ion export across plasma membrane (6); positive regulation of potassium ion export across plasma membrane (4)
Aspect: biological process
Evidence codes: IDA direct assay; IEA electronic annotation; ISS sequence or structural similarity; TAS traceable author statement

Genes annotated directly (3):
- WNK4 (WNK lysine deficient protein kinase 4): involved in, IEA
- DLG1 (discs large MAGUK scaffold protein 1): involved in, IEA; ISS PMID:25447080
- KCNIP2 (potassium voltage-gated channel interacting protein 2): involved in, IDA PMID:21493962; TAS PMID:26016905

Further genes annotated to more specific terms (9):
ANO6, KCNE3, KCNE5, KCNH2, MIR21, NEDD4, NEDD4L, NPPA, WWP2
